# Thyroid Dyshormonogenesis

Organism: Homo sapiens
Source: Harmonizome dataset DisGeNET Gene-Disease Associations
Set type: disease
Association: gene-disease associations curated from genetic association studies
Measurement: genetic association by data aggregation from genome-wide association and other genetic association studies

Genes (8):
TG, DUOXA2, DUOX2, TPO, NKX2-1, IYD, TTF1, SLC5A5

Link: https://www.disgenet.org/browser/0/1/0/C1846632
